# G protein-coupled receptor heterodimeric complex

Organism: Dictyostelium discoideum
Source: Gene Ontology annotations
Aspect: cellular component
Evidence codes: IBA biological aspect of ancestor

A protein complex that contains two G protein-coupled receptors (GPCRs) of different subtypes. Formation of a GPCR heterodimer may alter the functional property of the GPCR.

Genes annotated directly (3):
- grlE (G-protein-coupled receptor family 3 protein 5): part of, IBA
- grlP (G-protein-coupled receptor family 3 protein 15): part of, IBA
- grlQ: part of, IBA

Identifier: GO:0038039
Synonyms: G-protein coupled receptor heterodimer; G-protein coupled receptor heterodimeric complex; GPCR heterodimer
Parent terms: is a G protein-coupled receptor dimeric complex
